Organism: Homo sapiens
Source: MSigDB 2026.2.Hs, KEGG legacy pathways

Members (133):
- ATP6V0D1 (ATPase H+ transporting V0 subunit d1)
- COXFA4L2 (cytochrome c oxidase hypoxia associated subunit FA4L2)
- ATP6V0D2 (ATPase H+ transporting V0 subunit d2)
- COX10 (cytochrome c oxidase assembly factor heme A:farnesyltransferase COX10)
- ATP6V1H (ATPase H+ transporting V1 subunit H)
- ATP6V1D (ATPase H+ transporting V1 subunit D)
- NDUFS2 (NADH:ubiquinone oxidoreductase core subunit S2)
- UQCRC2 (ubiquinol-cytochrome c reductase core protein 2)
- NDUFS5 (NADH:ubiquinone oxidoreductase subunit S5)
- ATP5F1E (ATP synthase F1 subunit epsilon)
- ATP6V0E1 (ATPase H+ transporting V0 subunit e1)
- ATP6V1E1 (ATPase H+ transporting V1 subunit E1)
- UQCR10 (ubiquinol-cytochrome c reductase, complex III subunit X)
- UQCR11 (ubiquinol-cytochrome c reductase, complex III subunit XI)
- COX7A1 (cytochrome c oxidase subunit 7A1)
- UQCRC1 (ubiquinol-cytochrome c reductase core protein 1)
- UQCRFS1 (ubiquinol-cytochrome c reductase, Rieske iron-sulfur polypeptide 1)
- ATP6V0A1 (ATPase H+ transporting V0 subunit a1)
- PPA2 (inorganic pyrophosphatase 2)
- NDUFC2 (NADH:ubiquinone oxidoreductase subunit C2)
- COX8C (cytochrome c oxidase subunit 8C)
- COX6A2 (cytochrome c oxidase subunit 6A2)
- NDUFA9 (NADH:ubiquinone oxidoreductase subunit A9)
- MT-CO2 (mitochondrially encoded cytochrome c oxidase II)
- NDUFS7 (NADH:ubiquinone oxidoreductase core subunit S7)
- ATP5MC1 (ATP synthase membrane subunit c locus 1)
- ATP6V1B2 (ATPase H+ transporting V1 subunit B2)
- ATP5PB (ATP synthase peripheral stalk-membrane subunit b)
- ATP6V0A2 (ATPase H+ transporting V0 subunit a2)
- MT-ND4L (mitochondrially encoded NADH 4L dehydrogenase)
- MT-ND6 (mitochondrially encoded NADH dehydrogenase 6)
- TCIRG1 (T cell immune regulator 1, ATPase H+ transporting V0 subunit a3)
- NDUFA10 (NADH:ubiquinone oxidoreductase subunit A10)
- COX5B (cytochrome c oxidase subunit 5B)
- MT-ND2 (mitochondrially encoded NADH dehydrogenase 2)
- ATP6V1C2 (ATPase H+ transporting V1 subunit C2)
- NDUFA1 (NADH:ubiquinone oxidoreductase subunit A1)
- ATP5F1A (ATP synthase F1 subunit alpha)
- COX6A1 (cytochrome c oxidase subunit 6A1)
- NDUFB7 (NADH:ubiquinone oxidoreductase subunit B7)
- NDUFB1 (NADH:ubiquinone oxidoreductase subunit B1)
- NDUFA5 (NADH:ubiquinone oxidoreductase subunit A5)
- NDUFB2 (NADH:ubiquinone oxidoreductase subunit B2)
- COX7A2 (cytochrome c oxidase subunit 7A2)
- NDUFB4 (NADH:ubiquinone oxidoreductase subunit B4)
- NDUFA11 (NADH:ubiquinone oxidoreductase subunit A11)
- COX5A (cytochrome c oxidase subunit 5A)
- UQCRB (ubiquinol-cytochrome c reductase binding protein)
- UQCR10P1 (UQCR10 pseudogene 1)
- ATP6V1C1 (ATPase H+ transporting V1 subunit C1)
- NDUFA8 (NADH:ubiquinone oxidoreductase subunit A8)
- MT-CO1 (mitochondrially encoded cytochrome c oxidase I)
- ATP6V1F (ATPase H+ transporting V1 subunit F)
- ATP6V1G3 (ATPase H+ transporting V1 subunit G3)
- ATP12A (ATPase H+/K+ transporting non-gastric alpha2 subunit)
- ATP5MC2 (ATP synthase membrane subunit c locus 2)
- NDUFV3 (NADH:ubiquinone oxidoreductase subunit V3)
- PPA1 (inorganic pyrophosphatase 1)
- NDUFV2 (NADH:ubiquinone oxidoreductase core subunit V2)
- ATP5MF (ATP synthase membrane subunit f)
- MT-CYB (mitochondrially encoded cytochrome b)
- ATP5PO (ATP synthase peripheral stalk subunit OSCP)
- NDUFB6 (NADH:ubiquinone oxidoreductase subunit B6)
- MT-ND4 (mitochondrially encoded NADH dehydrogenase 4)
- MT-ATP6 (mitochondrially encoded ATP synthase 6)
- ATP6V1G2 (ATPase H+ transporting V1 subunit G2)
- NDUFA7 (NADH:ubiquinone oxidoreductase subunit A7)
- NDUFA2 (NADH:ubiquinone oxidoreductase subunit A2)
- UQCRH (ubiquinol-cytochrome c reductase hinge protein)
- COX4I1 (cytochrome c oxidase subunit 4I1)
- COX7C (cytochrome c oxidase subunit 7C)
- NDUFS1 (NADH:ubiquinone oxidoreductase core subunit S1)
- COX6B2 (cytochrome c oxidase subunit 6B2)
- COX6CP3 (cytochrome c oxidase subunit 6C pseudogene 3)
- SDHA (succinate dehydrogenase complex flavoprotein subunit A)
- COX17 (cytochrome c oxidase copper chaperone COX17)
- NDUFS8 (NADH:ubiquinone oxidoreductase core subunit S8)
- MT-ATP8 (mitochondrially encoded ATP synthase 8)
- CYC1 (cytochrome c1)
- COX7B2 (cytochrome c oxidase subunit 7B2)
- ATP6AP1 (ATPase H+ transporting accessory protein 1)
- ATP6V0E2 (ATPase H+ transporting V0 subunit e2)
- NDUFB10 (NADH:ubiquinone oxidoreductase subunit B10)
- COX7B (cytochrome c oxidase subunit 7B)
- COX7A2L (cytochrome c oxidase subunit 7A2 like)
- NDUFB5 (NADH:ubiquinone oxidoreductase subunit B5)
- COXFA4 (cytochrome c oxidase associated subunit FA4)
- COX11 (cytochrome c oxidase copper chaperone COX11)
- NDUFS6 (NADH:ubiquinone oxidoreductase subunit S6)
- ATP5MC3 (ATP synthase membrane subunit c locus 3)
- NDUFAB1 (NADH:ubiquinone oxidoreductase subunit AB1)
- UQCRHL (ubiquinol-cytochrome c reductase hinge protein like)
- ATP5ME (ATP synthase membrane subunit e)
- COX6C (cytochrome c oxidase subunit 6C)
- SDHB (succinate dehydrogenase complex iron sulfur subunit B)
- COX15 (cytochrome c oxidase assembly factor COX15)
- SDHC (succinate dehydrogenase complex subunit C)
- NDUFA3 (NADH:ubiquinone oxidoreductase subunit A3)
- ATP5F1C (ATP synthase F1 subunit gamma)
- NDUFB3 (NADH:ubiquinone oxidoreductase subunit B3)
- ATP4B (ATPase H+/K+ transporting subunit beta)
- ATP6V0A4 (ATPase H+ transporting V0 subunit a4)
- ATP6V1A (ATPase H+ transporting V1 subunit A)
- NDUFB9 (NADH:ubiquinone oxidoreductase subunit B9)
- UQCRQ (ubiquinol-cytochrome c reductase complex III subunit VII)
- NDUFS3 (NADH:ubiquinone oxidoreductase core subunit S3)
- ATP5PD (ATP synthase peripheral stalk subunit d)
- LHPP (phospholysine phosphohistidine inorganic pyrophosphate phosphatase)
- SDHCP5 (SDHC pseudogene 5)
- NDUFB8 (NADH:ubiquinone oxidoreductase subunit B8)
- MT-ND1 (mitochondrially encoded NADH dehydrogenase 1)
- ATP6V1G1 (ATPase H+ transporting V1 subunit G1)
- MT-ND5 (mitochondrially encoded NADH dehydrogenase 5)
- NDUFV1 (NADH:ubiquinone oxidoreductase core subunit V1)
- MT-CO3 (mitochondrially encoded cytochrome c oxidase III)
- ATP6V1B1 (ATPase H+ transporting V1 subunit B1)
- ATP5F1D (ATP synthase F1 subunit delta)
- ATP6V1E2 (ATPase H+ transporting V1 subunit E2)
- COX8A (cytochrome c oxidase subunit 8A)
- ATP6V0C (ATPase H+ transporting V0 subunit c)
- MT-ND3 (mitochondrially encoded NADH dehydrogenase 3)
- ATP6V0B (ATPase H+ transporting V0 subunit b)
- NDUFC1 (NADH:ubiquinone oxidoreductase subunit C1)
- SDHD (succinate dehydrogenase complex subunit D)
- ATP4A (ATPase H+/K+ transporting subunit alpha)
- ATP5MC1P5 (ATP synthase membrane subunit c locus 1 pseudogene 5)
- ATP5F1B (ATP synthase F1 subunit beta)
- COX4I2 (cytochrome c oxidase subunit 4I2)
- ATP5PF (ATP synthase peripheral stalk subunit F6)
- ATP5MG (ATP synthase membrane subunit g)
- COX6B1 (cytochrome c oxidase subunit 6B1)
- NDUFS4 (NADH:ubiquinone oxidoreductase subunit S4)
- NDUFA6 (NADH:ubiquinone oxidoreductase subunit A6)

Gene set: KEGG_OXIDATIVE_PHOSPHORYLATION
Oxidative phosphorylation
Exact source: hsa00190
